# calcium ion import

Organism: Arabidopsis thaliana
Source: Gene Ontology annotations
Aspect: biological process
Evidence codes: IDA direct assay; IMP mutant phenotype

The directed movement of calcium ions into a cell or organelle.

Genes annotated directly (2):
- DND1 (Cyclic nucleotide-regulated ion channel family protein): acts upstream of or within, IDA PMID:27999084
- AT5G66650 (calcium uniporter (DUF607)): acts upstream of or within, IMP PMID:31182842

Identifier: GO:0070509
Synonyms: calcium ion uptake
Parent terms: is a calcium ion transport
